Organism: Mus musculus
Source: miEAA, GO Annotations indirect mature

microRNAs (11):
mmu-miR-146a-5p, mmu-miR-450b-3p, mmu-miR-129-2-3p, mmu-miR-129-5p, mmu-miR-1941-5p, mmu-miR-3104-3p, mmu-miR-3064-5p, mmu-miR-1892, mmu-miR-129-1-3p, mmu-miR-146b-5p, mmu-miR-3085-3p

microRNA set: cellular response to menadione (GO:0036245)
